# Suprofen

Organism: Homo sapiens
Source: Probes & Drugs

Targets (9):
- ALDH1A1 (aldehyde dehydrogenase 1 family member A1): biochemical pActivity 4.6
- AMPC: biochemical pActivity 5.2
- CYP2C9 (cytochrome P450 family 2 subfamily C member 9): biochemical pActivity 4.89
- HPGD (15-hydroxyprostaglandin dehydrogenase): biochemical pActivity 4.45
- IMPA1 (inositol monophosphatase 1): biochemical pActivity 5.3
- KDM4E (lysine demethylase 4E): biochemical pActivity 4.45
- PTGS1 (prostaglandin-endoperoxide synthase 1): inhibitor; biochemical pActivity 6.25
- PTGS2 (prostaglandin-endoperoxide synthase 2): inhibitor; biochemical pActivity 5.56
- RXFP1 (relaxin family peptide receptor 1): biochemical pActivity 4.9
